CCDC91 (Homo sapiens): relations recorded in curated interaction databases

CCDC91 interacts with ANGPTL3 (IntAct/BioGRID) [PMID 28514442, 33961781]; AP1G1 (BioGRID) [PMID 12808037]; AP2B1 (IntAct) [PMID 35044719]; C10orf88 (IntAct/BioGRID) [PMID 28514442, 33961781]; CCDC102A (IntAct/BioGRID) [PMID 28514442, 33961781]; CDC37 (IntAct/BioGRID) [PMID 32296183]; CLTA (BioGRID) [PMID 34079125]; DAPK2 (IntAct/BioGRID) [PMID 32296183]; ECT2 (BioGRID) [PMID 22990118]; EWSR1 (IntAct/BioGRID/HPRD) [PMID 16189514]; GGA1 (IntAct/BioGRID/HPRD) [PMID 12808037, 12858163, 17596511, 28514442, 33961781]; GGA2 (BioGRID/HPRD) [PMID 12808037]; H1-2 (IntAct/BioGRID) [PMID 30021884]; KDF1 (BioGRID) [PMID 32239614]; LNX1 (IntAct/BioGRID) [PMID 32296183]; MAGEA9 (BioGRID) [PMID 33961781]; MAGEA9B (BioGRID) [PMID 33961781]; MVK (IntAct/BioGRID) [PMID 26186194, 28514442, 33961781]; MYC (BioGRID) [PMID 35013218]; PES1 (IntAct/BioGRID) [PMID 28514442, 33961781]; PRR5L (IntAct/BioGRID) [PMID 32296183]; RIGI (BioGRID) [PMID 32513696]; RNF149 (BioGRID) [PMID 33961781]; RSL1D1 (IntAct/BioGRID) [PMID 30021884]; STARD7 (IntAct/BioGRID) [PMID 28514442, 33961781].
CCDC91 interacts with SYNRG (HPRD) [PMID 12808037]; TESC (IntAct/BioGRID/HPRD) [PMID 16189514]; TP53 (BioGRID) [PMID 32807901].